# Egr1 (early growth response 1)

Organism: Mus musculus
Source: TransmiR v3, ChIP-seq

Level 1: binding at a predicted promoter (33):
- mmu-mir-5627
- mmu-mir-12192
- mmu-mir-6992
- mmu-mir-1945
- mmu-mir-21a
- mmu-mir-6236
- mmu-mir-101c
- mmu-mir-7666
- mmu-mir-12201
- mmu-mir-24-1
- mmu-mir-3057
- mmu-mir-5119
- mmu-mir-1970b
- mmu-mir-8105
- mmu-mir-1946b
- mmu-mir-12185
- mmu-mir-8111
- mmu-mir-212
- mmu-mir-339
- mmu-mir-6939
- mmu-mir-23b
- mmu-mir-8107
- mmu-mir-8097
- mmu-mir-5615-1
- mmu-mir-3086
- mmu-mir-6926
- mmu-mir-6920
- mmu-mir-132
- mmu-mir-1956
- mmu-mir-3076
- mmu-mir-27b
- mmu-mir-6546
- mmu-mir-6397

Level 2: binding at a promoter supported by high-throughput data (114):
- mmu-let-7a-1
- mmu-let-7d
- mmu-let-7f-1
- mmu-let-7f-2
- mmu-mir-103-2
- mmu-mir-106b
- mmu-mir-128-1
- mmu-mir-1291
- mmu-mir-1306
- mmu-mir-148b
- mmu-mir-151
- mmu-mir-15b
- mmu-mir-16-2
- mmu-mir-1839
- mmu-mir-1843b
- mmu-mir-185
- mmu-mir-1929
- mmu-mir-1934
- mmu-mir-1938
- mmu-mir-1960
- mmu-mir-207
- mmu-mir-25
- mmu-mir-301a
- mmu-mir-3061
- mmu-mir-3062
- mmu-mir-3064
- mmu-mir-3066
- mmu-mir-3068
- mmu-mir-3069
- mmu-mir-3077
- mmu-mir-3084-1
- mmu-mir-3084-2
- mmu-mir-3094
- mmu-mir-30c-1
- mmu-mir-30e
- mmu-mir-3101
- mmu-mir-3113
- mmu-mir-340
- mmu-mir-350
- mmu-mir-3535
- mmu-mir-3572
- mmu-mir-3618
- mmu-mir-423
- mmu-mir-491
- mmu-mir-5113
- mmu-mir-5116
- mmu-mir-5133
- mmu-mir-5134
- mmu-mir-5621
- mmu-mir-6541
- mmu-mir-664
- mmu-mir-677
- mmu-mir-678
- mmu-mir-6898
- mmu-mir-6900
- mmu-mir-6907
- mmu-mir-6910
- mmu-mir-6911
- mmu-mir-6912
- mmu-mir-6913
- mmu-mir-6921
- mmu-mir-6922
- mmu-mir-693
- mmu-mir-6930
- mmu-mir-6934
- mmu-mir-6938
- mmu-mir-6945
- mmu-mir-6955
- mmu-mir-6960
- mmu-mir-6965
- mmu-mir-6966
- mmu-mir-6970
- mmu-mir-6971
- mmu-mir-6972
- mmu-mir-6975
- mmu-mir-6979
- mmu-mir-6984
- mmu-mir-6987
- mmu-mir-6988
- mmu-mir-6990
- mmu-mir-6997
- mmu-mir-7002
- mmu-mir-7006
- mmu-mir-7024
- mmu-mir-7030
- mmu-mir-7035
- mmu-mir-7036a
- mmu-mir-7036b
- mmu-mir-7052
- mmu-mir-706
- mmu-mir-7063
- mmu-mir-7065
- mmu-mir-7068
- mmu-mir-7070
- mmu-mir-7073
- mmu-mir-7081
- mmu-mir-709
- mmu-mir-7090
- mmu-mir-719
- mmu-mir-7237
- mmu-mir-7650
- mmu-mir-7652
- mmu-mir-7669
- mmu-mir-7670
- mmu-mir-7674
- mmu-mir-7675
- mmu-mir-7a-1
- mmu-mir-8092
- mmu-mir-8094
- mmu-mir-8098
- mmu-mir-8112
- mmu-mir-872
- mmu-mir-93
- mmu-mir-98
